Regulator: KLF2 (KLF transcription factor 2)
Species: Homo sapiens
Database: RegNetwork

Targets (13):
CCR5, CCR7, CDKN1A, CXCR4, EP300, FABP5, IL2, NOS3, PPARG, SELL, THBD, WEE1, WWP1
